Organism: Homo sapiens
Source: ChEA3 tissue library, ovary
Content: genes co-expressed with the factor in samples of this tissue

Co-expressed genes (300):
VN1R81P RP11-56B16.2 RPS10P3 RP11-481A20.10 GBX2 HNRNPA1P13 WDR45BP1 NEFHP1 HNRNPA1P11 CNOT6LP1 RPL12P14 HDAC2 PDCL3P4 RP11-42O15.2 ZNF736P8Y ETV3L RP11-18B3.3 HNRNPKP3 RPL5P18 GPX1P2 RP11-2G17.1 HIGD1C AC005776.1 THAP12P2 RP3-415N12.1
HNRNPA1P36 HNRNPA1P73 AL121657.4 RAB41 AC006328.1 AC012005.2 RP11-310H4.6 BTBD10P2 NPM1P28 CTAGE11P HES3 AC023128.2 RPL21P32 RP11-5A11.2 CTA-415G2.2 CTD-2083E4.5 COX6CP8 OR7E117P FAM133CP RP11-332O19.2 SEPTIN14P12 CBX3P5 RP11-317B7.2 RPL17P20 SETP22
BNIP3P29 ETF1P1 RP11-1074O12.1 AC092106.1 RP13-93L13.1 RPS4XP1 HNRNPCP8 MTCO3P17 DYNLT2 AGGF1P3 MTND1P34 POLR3C PPATP1 TERF1P1 RP11-107K17.2 MTND2P40 LDHBP2 SETP11 RP11-204E4.4 CDCA3 IL6STP1 RP3-405J10.5 HNRNPA1P37 AC138517.6 DORIP1
SETP14 FARSBP1 RPL12P4 GSX2 RPS13P2 PMEL AC139103.1 RP11-257I8.1 RPL17P26 AC126544.4 HORMAD1 OR4A14P AP000866.1 RP11-302F12.2 RP11-359H18.2 MTA3 RPL5P17 RP11-484D2.3 AC007326.9 RP11-102M11.1 RP11-1217F2.9 HNRNPA1P43 MTND4P13 AC124914.3 AC105402.2
RPL31P58 SETP3 ZIC2 TLK1P1 VAT1L SCG3 SPSB4 MPHOSPH8 RP6-24A23.6 RP11-382H24.2 KRT8P22 RPL31P7 LRR1 AC009963.6 RP11-365O16.5 RPL21P129 ZFP30 RP11-478B9.3 RPL21P127 CPLANE1 DUTP2 RP11-252O18.3 RP11-744D14.1 TUBB2B HNRNPDP1
KRABD2 IL33R TOMM20L RP11-365D23.4 CER1 OTX2 RPL12P17 SETP20 UBTFL9 RP11-382N13.1 SAP30 GET1P1 SSR4P1 SEL1L2 RP11-193I22.2 ZNF849P LSMEM1 FGFBP3 NTSR2 TAS2R19 RPS3AP39 ERMN CCDC30 RP11-640N20.9 RP11-22B10.3
CDK20 POU5F1 WNT8A DCAF13P3 LIN28A HNRNPA1P12 KRTAP4-1 HSPA14 RPL12P33 NDUFB9P2 CYP3A7-CYP3A51P HSP90B3P PRTG RP11-927P21.5 ZNF507 INSM2 ART5 ZCCHC9 CTAGE16P VSX2 SLC25A52 WNT10B RP11-616M17.1 HSPA8P11 IMMP1LP1
NAP1L1P1 VRTN KIAA1143 MTND4LP5 RPL9P25 B3GAT2 COL2A1 GMEB1 E2F6P4 AADAT NKAPP1 TUBB2A TYW3 RAB13 NF1P12 RP11-531F16.3 NPM1P48 UBE2V1P2 AC004019.10 RP11-729L2.2 SLC16A6P1 CUL4AP1 CALM2P4 TAS2R63P RPS3AP46
HNRNPA1P52 IKZF3 CTC-463N11.1 RP11-824M15.3 RP11-29O6.2 RP11-58A17.2 USP9YP21 KCNK2 RP4-714D9.4 HSPA8P18 RPS3AP6 OTUD3 SETP5 GHRH RP11-474L11.5 RP11-9D8.1 TMX2P1 RP11-557F20.2 KRT8P24 PFN1P2 MED6 GPR19 RP11-118H4.1 EZH2 MCM4
HNRNPA3P8 LGI2 HOXD10 DDX27 NDE1 RP11-50D9.1 RPL5P22 RP11-446E9.1 KIF5B KRT8P9 TBC1D12 ERLEC1P1 RPS4XP17 CTD-2542C24.14 EDNRB PABPN1 PLEKHA4 RP1-302G2.5 NPM1P24 ZNF699 ANO10 RHOXF2B RP11-486M3.3 ZUP1 FZD4
AC110615.1 HAUS6P1 HMGB3P15 CSNK2A3 RPS7P3 DFFBP1 SETSIP MTND6P4 RP11-64B16.2 COA1 RPL12P15 RP11-241F15.9 OCLM DPY19L2 RPS15AP10 AC079248.1 RAB39A HNRNPA1P15 RPS4XP13 THAP12P3 LHFPL5 NOTCH2NLA RP11-673D15.9 OR7E33P CHUK
RP11-430L17.1 MAD2L2 RMI1 SETP21 RP11-39C10.1 RP11-206F17.2 ARHGEF7 SLC35F1 RP11-132A1.6 TICRR RP11-561N12.2 IGFBPL1 OPRD1 FSD1 GPR171 PCSK1 EEF1A1P31 U91328.2 USP46 NDUFS4 INA ARF1P2 SLC9A7 PNMA5 ZNF391

Transcription factor: LHX2 (LIM homeobox 2)
